GO term: nephron morphogenesis
Species: Mus musculus
Database: Gene Ontology annotations
Description: The process in which the anatomical structures of the nephron are generated and organized. A nephron is the functional unit of the kidney.
Identifier: GO:0072028
Parent terms: is a anatomical structure morphogenesis; part of kidney morphogenesis; part of nephron development
Child terms with annotated genes: mesenchymal stem cell maintenance involved in nephron morphogenesis (3); establishment of planar polarity involved in nephron morphogenesis (2); comma-shaped body morphogenesis (6); S-shaped body morphogenesis (8); nephron epithelium morphogenesis (82); metanephric nephron morphogenesis (19)
Aspect: biological process
Evidence codes: IMP mutant phenotype

Genes annotated directly (1):
- Six2 (sine oculis-related homeobox 2): involved in, IMP PMID:17036046

Further genes annotated to more specific terms (82):
- Hoxd11 (homeobox D11)
- Hoxa11 (homeobox A11)
- Commd5 (COMM domain containing 5)
- Wt1 (WT1 transcription factor)
- Sox9 (SRY (sex determining region Y)-box 9)
- Shh (sonic hedgehog signaling molecule)
- Adamts16 (ADAM metallopeptidase with thrombospondin type 1 motif 16)
- Irx3 (Iroquois related homeobox 3)
- Kif26b (kinesin family member 26B)
- Fgf8 (fibroblast growth factor 8)
- Fat4 (FAT atypical cadherin 4)
- Bmp2 (bone morphogenetic protein 2)
- Wnt9b (WNT family member 9B)
- Pax2 (paired box 2)
- Hs3st3a1 (heparan sulfate (glucosamine) 3-O-sulfotransferase 3A1)
- Pkd2 (polycystin 2, transient receptor potential cation channel)
- Grem1 (gremlin 1, DAN family BMP antagonist)
- Gata3 (GATA binding protein 3)
- Klhl3 (kelch-like 3)
- Foxd1 (forkhead box D1)
- Dchs1 (dachsous cadherin related 1)
- Smad4 (SMAD family member 4)
- Gli3 (GLI-Kruppel family member GLI3)
- Cd44 (CD44 antigen)
- Mir217 (microRNA 217)
- Erbb4 (erb-b2 receptor tyrosine kinase 4)
- Lama5 (laminin, alpha 5)
- Wnt1 (WNT family member 1)
- Lgr4 (leucine-rich repeat-containing G protein-coupled receptor 4)
- Myc (Myc proto-oncogene, bHLH transcription factor)
- Dlg1 (discs large MAGUK scaffold protein 1)
- Ctns (cystinosis, nephropathic)
- Ctnnbip1 (catenin beta interacting protein 1)
- Mir216a (microRNA 216a)
- Pbx1 (pre B cell leukemia homeobox 1)
- Gdnf (glial cell line derived neurotrophic factor)
- Ilk (integrin linked kinase)
- Hes1 (hes family bHLH transcription factor 1)
- Wnt11 (WNT family member 11)
- Tcf21 (transcription factor 21)
- Wnk4 (WNK lysine deficient protein kinase 4)
- Smo (smoothened, frizzled class receptor)
- Lhx1 (LIM homeobox protein 1)
- Fgf1 (fibroblast growth factor 1)
- Wnt4 (WNT family member 4)
- Dspp (dentin sialophosphoprotein)
- Sall1 (spalt like transcription factor 1)
- Osr1 (odd-skipped related transcription factor 1)
- Fmn1 (formin 1)
- Irx2 (Iroquois homeobox 2)
- Pgf (placental growth factor)
- Hey1 (hairy/enhancer-of-split related with YRPW motif 1)
- Bmp4 (bone morphogenetic protein 4)
- Hes5 (hes family bHLH transcription factor 5)
- Nog (noggin)
- Sox8 (SRY (sex determining region Y)-box 8)
- Gzf1 (GDNF-inducible zinc finger protein 1)
- Hs3st3b1 (heparan sulfate (glucosamine) 3-O-sulfotransferase 3B1)
- Irx1 (Iroquois homeobox 1)
- Wnt6 (WNT family member 6)
- Six1 (sine oculis-related homeobox 1)
- Agt (angiotensinogen)
- Lzts2 (leucine zipper, putative tumor suppressor 2)
- Gpc3 (glypican 3)
- Greb1l (growth regulation by estrogen in breast cancer-like)
- Npnt (nephronectin)
- Tmem59l (transmembrane protein 59-like)
- Pax8 (paired box 8)
- Bcl2 (B cell leukemia/lymphoma 2)
- Tacstd2 (tumor-associated calcium signal transducer 2)
- Dchs2 (dachsous cadherin related 2)
- Eya1 (EYA transcriptional coactivator and phosphatase 1)
- Pkd1 (polycystin 1, transient receptor potential channel interacting)
- Ctnnb1 (catenin beta 1)
- Hs2st1 (heparan sulfate 2-O-sulfotransferase 1)
- Cited1 (Cbp/p300-interacting transactivator with Glu/Asp-rich carboxy-terminal domain 1)
- Ptch1 (patched 1)
- Mir216b (microRNA 216b)
- Hnf1b (HNF1 homeobox B)
- Pspn (persephin)
- Fgf2 (fibroblast growth factor 2)
- Timeless (timeless circadian clock 1)
